zinc ion import into Golgi lumen
Candida albicans SC5314, Gene Ontology annotations

The directed import of zinc(2+) from the cytosol across the Golgi membrane into the Golgi lumen.

Identifier: GO:1904257
Synonyms: cytosol to Golgi apparatus zinc transport; zinc II ion import across Golgi membrane; zinc ion import across Golgi membrane; zinc ion import into Golgi apparatus; zinc(2+) import across Golgi membrane
Parent terms: is a zinc ion import into organelle; is a cytosol to Golgi apparatus transport
Aspect: biological process
Evidence codes: IBA biological aspect of ancestor; IEA electronic annotation

Genes annotated directly (1):
- CAALFM_C406770WA (metal cation transporter): acts upstream of or within, IEA | involved in, IBA
